# HSF4 (heat shock transcription factor 4)

Organism: Homo sapiens
Source: ChEA3 tissue library, all tissues
Content: genes co-expressed with the factor in samples of this tissue

Co-expressed genes (300):
PNPLA7, MAPK8IP3, RP11-5A19.5, ACAP3, SH3GLB2, TAF1C, TNS2, KIFC2, ARFGAP1, LGI4, SGSM2, MAN2C1, SNRNP70, RHPN1, PKD1, TMEM259, ATN1, KIF12, LENG8, PILRB, IDUA, TSC2, HDAC10, KAT2A, TNK2,
MIB2, NPDC1, PLXNB3, LTBP3, ANAPC2, SH2B1, ZSWIM8, RP11-514P8.6, OACYLP, INPPL1, TOM1L2, MICALL2, ZMIZ2, MINK1, RP11-259G18.2, WASH2P, SPATA20, NPIPA1, RHOT2, BIRC7, TUBGCP6, MROH1, MAFK, MYO15B, D2HGDH,
CLCN7, PPP1R12C, CEP170B, INTS1, RUSF1, CDK18, NCOR2, SLC6A13, NOXA1, MAP3K6, SLC25A29, CRACR2B, SYMPK, PKD1P1, PPP1R16A, ABCA2, TMEM94, SHROOM1, AC255361.1, ACADVL, NOL3, TPCN1, TLE2, CAMTA2, CIC,
DPP7, PLXNB1, NISCH, NRBP2, TLE5, HID1, FHIP2B, INF2, ANKRD30A, ENGASE, SIN3B, TAOK2, DNAJB2, RP11-1212A22.1, MAPK11, VWA1, SYT7, FASTK, FAM193B, NUMA1, PLEKHM2, LAMA5, CPSF1, ATXN2L, MLPH,
TNRC18, TNFRSF14, SBF1, NFIC, ARHGEF25, ARHGEF17, ULK1, PKD1P5, CLSTN3, DVL1, NPEPL1, BTBD2, MCHR1, WDR6, PLXNB2, ZNF692, PPFIA4, PIP5K1C, MAP3K10, AGAP3, CPLX1, LLGL2, EPS8L2, MTSS2, SRRM2,
DNM2, ZNF865, OSBPL7, RAPGEF3, PKD1P6, CASKIN2, LZTR1, OBSL1, CLASRP, MLLT6, GAA, RP11-958N24.1, SYNPO, INTS3, ECHDC2, CHRD, AKT1, SCRIB, NEURL4, RAI1, TBC1D9B, RALGDS, MCF2L, DOCK6, MAST2,
AEBP1, ZDHHC8, HIP1R, ENTPD6, SCAF1, LZTS2, EML3, RAP1GAP, SLC2A4RG, PARP10, KMT2B, GAK, SPEG, KLC2, ANKRD24, TSPAN9, PFKL, TMEM63A, COXFA4L2, AC138969.4, ULK3, WDR90, GDI1, ATP13A1, SREBF1,
OPLAH, PTPN23, PACS2, SCN1B, CAPN15, RTEL1-TNFRSF6B, RHBDF1, ELMO3, AKAP8L, PTPA, REPIN1, SNPH, SPTBN4, FBXL6, PI4KA, CTBP1, BCL2L2, PIEZO1, CLUH, SMTN, SHC2, NFE2L1, VEGFA, MED15, ZNF316,
HDAC7, DNM1, SSPOP, USF2, LGI3, ADAM15, AMDHD2, ZFTRAF1, MC1R, NUCB1, DGKZ, NECAB3, IGSF8, CDK10, SLC25A23, BGN, AC145212.2, LMF2, BCAR1, CORO6, AP1G2, WBP2, OGFR, SLC4A2, PTOV1,
MT-ND4, CRIP2, CNOT12, NHERF2, RBBP8NL, PHLDB1, MICAL3, MYO18A, REXO1, ACIN1, PRR12, CCNL2, ZNF358, FHOD1, DAB2IP, CPT1B, GRINA, LYNX1, GABBR1, MXD4, PPFIA3, CUEDC1, ARHGEF10L, SPPL2B, KCNC3,
B4GALNT4, ZER1, SCNN1D, RGL3, GLI4, TEF, KIF1C, NSUN5P1, SBNO2, NDRG2, CDK5RAP3, TTLL3, DGKQ, MGRN1, NPIPB3, TNPO2, RP11-309L24.4, GGT7, NOTCH4, DVL3, MZF1, ITPK1, MOGS, CUL9, SMG5,
HCN2, GIT1, RGS11, HGS, AL589743.1, INO80E, CDC42BPB, ATP8A2P1, TOLLIP, SEPTIN5, PLEKHG5, COL18A1, POLRMT, PTGDS, FAM156B, MT-ND2, CNTNAP1, ADAMTS10, TBC1D3L, ZC3H7B, FXYD1, KDM5C, LAMB2, FAAH, EME2
